# abnormal frontonasal prominence morphology

Organism: Mus musculus (genes given as human orthologs)
Source: Harmonizome dataset MPO Gene-Phenotype Associations
Set type: phenotype
Association: gene-phenotype associations from phenotyping studies of knockout mice
Measurement: association by various assays depending on phenotype

any structural anomaly of an unpaired facial process in the embryo formed from the tissues surrounding the forebrain vesicle that develops into the forehead and bridge of the nose/snout (Mammalian Phenotype Ontology, MP_0009901)

Genes (10):
ALDH1A2, APAF1, DLX5, OPA1, DKK1, TBC1D32, HESX1, TCOF1, RDH10, HHAT

Link: http://www.informatics.jax.org/searches/Phat.cgi?id=MP:0009901
